Factor: ZBTB40 (zinc finger and BTB domain containing 40) (part 3 of 5)
Species: Homo sapiens
Database: GTRD 20.06
Method: at least one ChIP-seq meta-cluster of the factor in the promoter, -1000 to +100 bp from the transcription start site

Bound genes, continued:
ENSG00000254854, PJA2, MTDH, GOLGA6L6, PELI1, LOC127814295, SCARA5, SCAMP1, ANKRD36, IQGAP2, MZF1, TXNDC5, RPL22P19, VAT1, LSM5, USP6NL, PADI4, RNF40, RPL7A, PIK3R1, ENSG00000255432, CYP51A1, MIR9-1HG, SLC18B1, CYB561D1,
ZNF816, RUSC1, SLC25A10, MIA2-AS1, SPIN2B, NDUFAF3, NUDT6, LINC01433, SCARB1, IMPDH1, LAPTM4B, ZNF33A, AC004803.1, RNF103-CHMP3, PPP2R2A, NDUFAF4, TUFM, AC079305.3, KCTD20, GAPLINC, CORO7, NUS1, SLC37A3, LPGAT1-AS1, SNORD48,
EEF1A1, AL513320.1, NCDN, CDS2, RIC3-DT, SPATA2, SERAC1, EIF2B1, FPGT, ENSG00000253669, LINC02288, ENSG00000250129, C17orf58, PAIP2, MT-TN, DPP9, EXOC6, XRN1, TRIP10, TMA7, SETBP1, FCHO1, MAGOH, PPT2, LAPTM5,
SAT1, ASAH2B, SUPV3L1, LERFS, PSMC3IP, ENSG00000243024, TLN2, AC011498.1, NUDT19, CEP170, ENSG00000263963, SPOCD1, AL009181.1, FOXP1, ADAMTS9, KMT2C, AP000893.2, MYCL, CSNK1E, ENSG00000223768, BANCR, SSX3, ARHGAP5, ENSG00000242162, ENSG00000267147,
DGAT2, EMC2, ZNF233, ING5, ZNF398, ELF1, SPPL3, PSME2, NSMCE1-DT, TDRD3, LINC01375, ENSG00000235945, FBXO5, Metazoa_SRP, AKIRIN2, SOCS3-DT, PLA2G15, NEMP1, IGF2R, CEP19, LINC00656, TPD52L2, Z93241.1, LATS2, ENSG00000235790,
SMG9, WDR5B-DT, PYCR2, KCTD7, PDXP-DT, PRSS30P, ENSG00000223745, MT-TY, ZBTB22, TBCEL, PDXK, PIAS3, CGNL1, RRS1, CCDC97, TNIK, EFHB, AK2, ENSG00000273155, AC069280.1, AL008729.2, ENSG00000251363, GPATCH2, SLC25A14, FUT4,
SEPTIN10, TSFM, FAM111A, NFE2L1, CCNI, RNU11, STAR, HSPD1, ENSG00000253227, YIPF1, ENSG00000232813, CUTALP, ENSG00000262660, RN7SKP114, KMO, CCNDBP1, AP004609.1, PXT1, POGK, ENSG00000253394, PPP4R1, SNRPA1-DT, PRPF8, LINC02434, PPCDC,
ENSG00000283528, CHAMP1, ENSG00000278773, LINC02391, MED7, LOC105371240, RBM15B, ENSG00000258128, IL18RAP, DLAT, CALM1, TIMM44, RALGPS1, ENSG00000200084, COG1, INHBE, TBCC, SLC30A6, MIR548Q, ENSG00000260778, ATP5MC3, HCCS-DT, GPR17, PIK3C3, MIR4710,
AL732292.2, PLCG1, JMJD6, F2RL3, IFTAP, FTSJ3, MCOLN1, RN7SL832P, ENSG00000249249, ENSG00000203441, FEM1A, ACTR3C, ZNF620, MYBPHL, RPL26L1, DBIL5P, CLSPN, CCDC107, RHOT2, ITPR1-DT, PKM, TMEM158, ZNF136, ZEB2-AS1, POLR1A,
CAMSAP2, ZMYND8, VRK2, MRPS6, ARF4, HCG18, IGLVV-66, TBX18, ZNF836, ZNF75A, ARHGAP1, CHCHD5, SNRPC, ZNF791, AC127024.2, TIPE2, UQCRB-AS1, HIF1A, MPPE1P2, ADRA2B, AC007881.3, CSAG4, ZNF790, ZNF582, RXRA,
RUSF1-DT, CEP152, LIMS1, GDAP2, JADE1, KHDRBS1, MAP3K4-AS1, CITED1, NFKBIB, MAP9, SAPCD2, TRUB2, CDC5L, CWC25, MAPK7, PLEKHB2, USPL1, FBXL13, MIR4492, HSD11B1L, HOXB9, KLHL8, JARID2-AS1, COA4, PRKAG2,
PRKCH, SAT2, LPGAT1, TDP1, DNMT3B, LINC01264, ZNF438, TBCD, LOC100505942, ENSG00000254363, ENSG00000268061, AZIN1, HUWE1, ENSG00000151327, PREPL, LINC00652, KAT5, ENSG00000281501, PPIL4, LAGE3, CFAP68, NDST1, TLE4, INTS14, RING1,
OCEL1, CALU, RNU5D-1, SNORD54, RPL31P38, FAM228B, ANKRD36B, LBH, SLC33A1, ENSG00000253720, NSUN5P1, RNVU1-26, KLHDC9, ENSG00000235035, UBE2Q1, NTHL1, EXO1, AC048341.2, STAU1, SLC1A3-AS1, LARP1BP2, IQGAP3, CEP120, ATG9A, GATAD2A,
ZNF92, AURKAIP1, GALNT5, CNEP1R1, HIGD2B, GNPTAB, ARMH3, TOE1, ATG4C, TTK, SOX6, PNN, REXO4, NFATC2IP, LOC101927468, NIBAN1, LINC00254, AAK1, ENSG00000223653, RPL37, MLH1, DCUN1D4, STX16-NPEPL1, ZNF562, VPS37A,
ERBIN, ACSM3, ASAH1, MYO5A, SSR3, ZSCAN5A, SNTB2, C3orf38, ETV2, SLC25A20, ASPHD2, ZNF248, AC136475.9, DGKQ, ADCK2, RPS3, H2BC6, LAMTOR1, RNU2-4P, FCSK, CSGALNACT2, ENSG00000130703, SMG1P3, PPP3CC, COPS8,
RSPH3, ARMH4, SEPTIN7P2, ENSG00000227038, TTC23L-AS1, ARHGAP22, ADGRD1, NEU1, TRIM11, OLMALINC, VPS35, RPL6P25, NKAP, EP400, NFYB, RPS27L, SNX12, CCDC134, NEK6, WDR11, DYM, ENSG00000229988, HUS1, DMAC2L, SIVA1,
ENSG00000260572, EVI2B, CLU, ENSG00000243193, SEL1L, IL4R, C2orf68, ENSG00000254497, HSPH1, ACACA, FHL3, NOLC1, ENSG00000269145, NAA15, NAMPT-AS1, NFASC, OAZ1, LOC105376944, ZNF160, NIPSNAP1, AIFM1, MRPL55, CCND1, ZNF229, RNF167,
ENSG00000256825, ARHGEF2, FAM117B, METTL13, ZNF555, BCL2L2, MMP26, ZDHHC21, INO80C, SMAD3, SLC25A37, DDAH2, MRTFB, ENSG00000267002, RPL23, ENSG00000227492, TMEM123-DT, CUBN, RN7SKP92, CCDC91, TNFSF9, COL27A1, PIEZO1, DLX2, ZNF300,
ZNF326, MTO1, MRPL58, DLK1, UBE2Q2P1, FNBP4, MID1IP1, CCNB2, KLHL21, UBL5, AC005332.4, AC010632.1, TLCD5, ZNF304, VPS16, ENSG00000249264, C6orf52, FPR1, ENSG00000267422, DERL2, MYL11, TIMM8B, PTRH2, MIR6892, RNVU1-4,
ENSG00000181135, MAP2K6, RELA, EPN1, EPB41L4B, SNRPD1, RAP2C-AS1, AC016257.1, PPT2-EGFL8, H3C10, SUPT5H, CHD2, GTF2E1, DIP2B, GADD45A, GPAM, LINC01391, ENSG00000274874, AL160408.2, RMND5B, NIFK, TMED5, NCAPD3, AL157359.2, ZBTB5,
CCDC86, LRRC8B, PPP1R15B, BPHL, LINC02610, PACSIN2, LINC03009, ELFN1-AS1, AC087190.2, CSAG1, NDUFV2-AS1, H2BC20P, POMGNT2, AL139287.1, AC246785.3, H2BC16P, PHKB, DHX8, CRBN, UBL4A, NEK1, EIF5B, H3C9P, ENSG00000233547, PHYHIP,
TMEM11-DT, ZC3H11A, VGLL4, ABCA3, ZSCAN16-AS1, AC073314.1, KRTAP5-14P, ASB5, SLC27A4, STRADA, GRM2, CIDECP1, PFKFB4, ENSG00000282024, MRPS2, SERPINB6, HNRNPUL2, CNBD2, PHF8, AL592295.4, HROB, RAD54L, CTIF, RPS8, ENSG00000267268,
INTS9, GNA12, ENSG00000267396, AC084018.2, ENSG00000227508, NXF1, ANKRD42-DT, C6orf89, MBD6, TTI1, ENSG00000246560, LINC01778, ARLNC1, ENSG00000234350, AL008635.1, CHPT1, NR2C1, LINC01558, FGFR1OP2, CDH12, WDFY3-AS2, PIGL, TYW1B, POR, ACAP3,
CRACR2A, AP005137.2, HPS5, TOR1AIP2, LOC107985532, MATCAP2, ADGRA3P1, RPL21P92, UBE2A, BFSP2-AS1, PSMD1, SETDB1, ENSG00000267334, SRXN1, ENSG00000232756, SYT11, MIR1289-1, H3C5P, ZDHHC13, TMEM201, CENPT, MPND, EFNA4, AEBP2, LOC101927896,
ARL2BP, POLE4, SEC14L1, NDUFAF1, HCG9, CDCA7, MTRF1, ECM1, PPFIA1, AC008825.1, CTU1, PXN, ACOX3, ARHGEF39, UBE2B, TRAPPC2B, AC110769.2, SLC25A46, GTF2H4, HINFP, C22orf46P, DYSF, ZNF284, PARAIL, KIF22,
NME7, REXO1, RALGAPB, RBM28, ZNF775, ENSG00000279322, MED23, FYCO1, DNAJB5, LOC124900525, RASAL2, GSK3B-DT, BICRA-AS2, RBM3, ADAM15, TAX1BP1, PPA2, RBMX, SYNCRIP, MAPKAPK2, MAP2K7, CERS6, FPGS, DNAJC25, ARID3A,
CIB2, BABAM1, USP53, EBP, CIMAP1B, AC135279.4, NDUFAF8, ABT1, PPHLN1, DHX58, SNHG11, LINC02482, ABCE1, TP53I11, SLC35A5, SEMA4B, KLHL6, PRDM2, PSME2P3, RASGRP2, TRAPPC3L, GTF3C4, OGFR, LRRC28, AGR2,
UBE2S, H2AC21, PLXNB1, ANKHD1, POLD3, MKNK1, AC020922.4, PNCK, RGS9, TNPO3, IKBKB, LDC1P, MAML3, DNAH7, CASP8AP2, GTSE1, COMMD10, ATP11B, ENSG00000280893, TMEM266, NARS1, ENSG00000233352, CNGA3, GTPBP6, COMMD5,
SOCS1, AK6, ENSG00000254483, HSF1, RHAG, ZNF629, CASZ1, ENSG00000259060, EIF2B2, CAPS2, ENSG00000279114, UBQLN1-AS1, AATF, RRAGC, SLC9A8, PIWIL4, PPP5D1P, ZFYVE28, LITATS1, DZIP3, ILDR2, ENSG00000225981, DDX41, LINC01215, AC009509.2,
METTL8, AL357314.1, VMA12, AC005759.1, LACTB2, DUSP5, CEP104, NKD2, ABCB8, TIRAP, NUDT8, NEK2-DT, DPY19L3, HEMK2, AC008438.2, ENSG00000237021, ENSG00000224157, NPM1, AL592431.2, KNOP1, TVP23C-CDRT4, SAYSD1, ENSG00000245694, DGUOK, ATM,
RPGRIP1, LOC124902096, ZNF830, SCAMP1-AS1, ENSG00000260285, ENSG00000278952, TNFRSF10B, PRMT3, KCNH2, ENSG00000261886, C1orf159, ST3GAL3, ENSG00000256632, EXD1, MINCR, GGCT, ENSG00000259132, GYPE, AGPS-DT, UBE2Z, USP22, ZNF649, ENSG00000271991, GNPNAT1, TIAL1,
PPP2R1A, HBG1, NUP42, PLA2G1B, ZNF235, RSKR, MRPL4, GFI1B, ZNF700, NEDD8-MDP1, CCT8, POU2F1, CFAP69, FMC1-LUC7L2, PRCC, LINC01260, MED4, TRAJ46, ENSG00000255144, AKT2, AC090587.2, FBXO48, SACK1G, ZNF181, MIR4672,
ARFGAP1, LAMP1, CFLAR-AS1, RPL23AP7, NLRP2, DUSP10, AHCTF1, ENSG00000250654, RNF216P1, YME1L1, ENSG00000267751, PPWD1, ILF3, ATP5MG, RABEPK, LINC02901, LHX2, EIF2B3, PNPLA7, SSB, PPFIA4, DCTN3, AFTPH, LINC01409, GCNT4,
HAUS6, USP48, ENSG00000268784, FBXO22, LINC03065, YJU2B, ENSG00000254929, GCLC, SIRT1, KCNN3, GTF2H3, PPP2R5B, PPP1CC, MTA2, CTC1, SH3BGRL3, SNORA78, CHPF2, RDH13, AARSD1, RAD50, TPH2, LINC00612, PFKM, RNVU1-15,
NEU3, TRCR1, ENSG00000235497, TFG, HIST1H3B, RSPH1-DT, CD27-AS1, SP110, NOC3L, ENSG00000268266, ZNF708, FOSB, Telomerase-vert, FAM157A, RNU6-9, FOXO3, ZNF473-AS1, TMEM128, C1RL-AS1, RRM1, ATP9B, CAPZB, TADA2A, ENSG00000228175, NFATC1,
SOCS2-AS1, RFPL4B, ENSG00000220804, CTNS, MKRN3, GXYLT2, LRRC37B, PHLDA1-AS1, UBLCP1, HTATIP2, MRPS14, NFXL1, ZHX1, AC078850.2, ZNF395, ZNF814, ENSG00000269476, ENSG00000233098, SIN3B, SLC26A4, PPP1R15A, GATA5, DNAJC6, ENSG00000273299, ZNF653,
ELMOD2, B3GALT4, CCT7, NQO2-AS1, MATN1-AS1, SELENOTP2, MAPK8IP3, ARHGAP30, FAM47E, MIR3913-1, SERGEF, EPM2A-DT, LOC101927608, PDZD11, NSMCE4A, ADPRS, KIFBP, TNS2, ENSG00000225935, RNA5SP243, TCF7L1, UTP14A, PPM1N, ENSG00000239969, TBC1D2,
ATP1A1, QSOX2, THAP7-AS1, AC126175.2, NRG4, DEPDC4, ASF1B, TRIM44, FAM234A, DYNC2I1, PI4KB, HCG27, ENSG00000257199, PARVB, ACAA1, OGT, CEP290, AL136141.1, SELENOO, EHMT2, TIMM29, STRA6, ENSG00000262302, TRAFD1, ENSG00000277108,
CYP51A1-AS1, FRMD1, CKMT2-AS1, MTND5P11, USP16, CCT6A, FNTA, AL392086.1, ARL6IP6, SDHAF4, RHOQ, TRPM4, NEK9, TRAPPC12, DHDDS, CYGB, ELP5, WEE2-AS1, AHDC1, ASPHD1, ENSG00000265818, OR10W1, NECTIN1, TEDC2, RBM27,
MTMR12, HERC4, CEP192P1, MAN2C1, DDX11L5, ENSG00000237298, RNPEP, DCBLD2, FASTK, RPS6KB2, FH, ARHGEF6, MRPL40, RPL29, ENSG00000259899, ALKBH2, CHAF1A, PPP2R3A, AC024575.1, AASDH, TEFM, WDR82, ANKRD26, GAA, TSPAN7,
MRAP2, STAG3L1, PPIG, ANO10, DHPS, NALF1, DUSP21, TMEM161B, METTL18, AC006213.2, ATP6V1D, TXNDC15, HSBP1, SARS1, ENSG00000282870, EXOSC7, COA3, PFKFB3-AS1, SPAG8, EIF2S3, GABPB1, EAF1, MAPK14, GAN, ENSG00000258982,
ENSG00000267140, GIN1, NT5C2, AP001107.5, ZNF573, CYB561, SPMIP4, ENSG00000269514, DPF1, NRBP1, ENSG00000262587, SPINT1, ENSG00000145075, GNAO1, FOXP4, TRRAP, AC026691.1, COX7B2, GLTC1, AP000892.1, SAR1B, NPHP3, ZNF785, AP000769.2, FBXO32,
MIIP, OR8F1P, MBNL1, SSBP2, GNG4, ENSG00000279431, AC005828.3, ENSG00000227118, TMEM184B, AC008686.1, ABL2, MTMR14, GANC, NFE2, NUP155, UBIAD1, ENSG00000253401, PIK3R4, RWDD1, RNF213-AS1, TUT1, DMTF1-AS1, ENSG00000196096, PDAP1, MPV17L2,
KYAT3, FAM174A, LOC124904687, CHEK2, CCT5, ENSG00000234872, GPSM2, ENSG00000258325, SVOP, YAP1-DT, TRANK1, AC093424.1, MACIR, RAP1GAP, MIR3189, ANKS6, SAMD9L, ETV1, AL023881.1, PDP2, AC008734.2, C2orf76, MRNIP, RPL6, SPOCK1,
WDFY3, KBTBD6, STK17A, FNDC11, ORC1, HEXA-AS1, ENSG00000251445, ENSG00000225670, RXYLT1, IREB2, ENSG00000241146, L3HYPDH, ENSG00000269859, ZNF324B, AP5Z1, TAGLN, AC104534.1, MAP3K10, ZNF184, ENSG00000232508, FAM120A, ZNRF1, UACA, HLTF-AS1, TMEM54,
EIF5A2, ZHX1-C8orf76, AAGAB, ZNF674-AS1, RPL34, RNA5SP283, GNB4, DEAF1, BIRC2, OCM, SDC3, DCP1A, PSMD5, TACC3, UBB, RN7SK, CCDC136, DEFB133, GSTO2, ENSG00000214347, ENSG00000214189, TRAK1, PROCA1, ZNF25-DT, ENSG00000258457,
CLDND2, AC015631.1, GCSH, LOC124904542, LAMA1, TPRKB, C9orf72, ZFP36, MECR, ILKAP, ZDHHC12, TRIM33, BIN1, PPAN-P2RY11, AP001046.1, QARS1, RNVU1-2A, CCND3, ZNF518A, IGLV11-55, APC, NABP1, SCG2, SENP5, FRS2,
SNRNP200, RAP2B, MAFG, LTAP1, ZNF320, UBQLN1, ADHFE1, ENSG00000224579, RBM18, LINC01098, SGTA, FERMT2, RAB1A, RNU5B-1, ZNF311, RNVU1-21, GPR146, GBA1LP, HDAC7, LINC02210, ENSG00000237601, RIC8A, MTCH2, CCDC167, SENP8,
LOC100130612, FRG1JP, TXNIP, DDX28, ANXA5, PCTP, EML6, MYL6B, CAMKK2, PARP16, CHCHD4, LINGO1, SLC35E1, TBC1D9B, MGRN1, PDE7B-AS1, SLC11A2, ZBTB40, ZNF682, UPF3A, SETD2, LOC124900193, ENSG00000281348, P2RY1, AC074029.3,
BID, SLU7, ENSG00000227543, PCBP1, RNA5SP351, LOC124909376, AL031600.2, GPR137B, CRYGS, TTF1, ABITRAM, VPS72, ABCG5, H2AC20, ENSG00000258376, SCG5, MRPS11, LRP2BP, NAF1, LINC00853, UVSSA, MIR4695, DHX57, CROCCP3, CXCL16,
POT1, ATE1, RNU6-1, NRROS, SEPTIN6, BHLHE40-AS1, LOC124901449, ADGRF3, MIR365BHG, RALBP1, UBOX5, EPC2, RNF130, UHRF1, BEST1, FKBP5, PLEKHG1, OGDH, MIR4259, PI16, ALG12, NATD1, SLIRP-OT1, ENSG00000227706, HCFC1R1,
ZNF180, ENSG00000257052, AC107976.1, HNRNPA1, CHD7, THAP4, KLF16, ATR, ENSG00000236056, LYN, AL035427.1, KIAA1191, RAB11FIP4, CRAT, ZNF32, ALKBH3-AS1, SMCHD1, SIAH1, SLC12A9-AS1, CKS2, PSMD7, CAND1, EED, EZR-AS1, REX1BD,
MOSPD1, HSPG2, ENSG00000171570, TSPAN32, ENSG00000249240, MSANTD3, RTF1, ADAP1, ENSG00000236208, ENSG00000235549, AC092068.1, ALDH1B1, PAPSS2, GVINP2, BDNF, STUB1, ALG10, RAB27A, PAPSS1, AC073333.1, PSORS1C1, PCBP2, PEX39, IRF3, MAFG-AS1,
SERP1, RB1-DT, SP8, MCRIP2, LINC01144, KCNH5, CFAP20DC, HSPA8, GOLPH3L, ATP2A2, EVI5, MICAL3, OGFOD2, PVT1, MORN2, ENSG00000250222, RRBP1, SELENOT, PIN1, PSCA, AFG1L, C12orf57, FGFRL1, MIR193B, NR6A1,
LINC00689, PRSS16, HYAL3, ZNF487, CELF3, AC010333.3, DYNLRB2, ZRANB2-DT, AIRIM, PTGES3L, PAQR9-AS1, AP000688.3, TFPT, TDP2, TRMT10B, AC099811.5, BANP, SEC24B-AS1, SMPD2, DAZAP2, ITGAV, MRPS27, CREBL2, ZBED5, GEMIN8,
ENSG00000237436, ACVR1B, E2F6, FXN, FBXL16, TAPT1, EIF2B4, GPR108, TMEM132A, ANO8, PPP1R12B, AC022146.2, RNPS1, TMEM44, MIR7155, CFAP119, PKN1, ZNF182, ITPR3, MAGEF1, COG2, BLVRA, CGGBP1, CD2BP2, AL353581.1,
MAN1A2, NHSL3, ENSG00000230658, ENSG00000264057, ABCC5, MAP4K2, GHET1, AL138831.2, LINC01572, AC027796.1, GP6, LEPROT, HEMGN, LIN9, METTL14, COPS7B, PSMC5, KAT2B, ENSG00000255968, MXD1, DNAJC16, TP53INP1, AC073957.1, NBPF9, ENSG00000283549,
ZFAND2A-DT, ZSCAN29, TM9SF4, FAM120B, PHF20, CPLANE2, SREBF2, MIR4522, LOC124902629, KHK, EIF3K, MT-TC, ENSG00000280050, CLINT1, C1orf167, VRTN, ENSG00000279581, MARCHF1, TMED2, MAGI1, MRPS30, LSM14A, LOC101926907, SURF1, LOC105372480,
JOSD1, GPR137, CFDP1, NRN1, CABP1-DT, NT5C, OSBP, HDAC6, ENSG00000246889, NHLRC2, ARL16, AC009133.2, ZYX, POLE, ATP6V1G2-DDX39B, SCAND1, BX323046.1, AC008567.2, UNC13D, Z82198.1, RBM15-AS1, MYOM2, LLPH, RPS17, EIF3F,
U95743.1, ZNF44, VGF, COX17, FAABTP, GTF2A1-AS1, TES, NSUN2, BORCS8, AC009133.4, IRF7, ENSG00000227482, LCMT1-AS1, SETD6, GFM1, GID8, RPL18P4, ENSG00000267314, TAL1, PDIA6, ENSG00000271918, PAX6, CRYBG2, GABPB2, MESD,
NTAN1, OSBPL11, LINC00996, RNF207, MNT, INTS5, ACAD10, WNT11, STK26, ENSG00000279283, AC009086.2, RPPH1, GPAA1, PEX12, PLK4, HSD17B14, ATP2C1, SMYD3, CHMP2A, RBM22, CACNA1H, ANKRD13B, TSPOAP1-AS1, KRABD5, ATG2A,
BLOC1S4, ENSG00000269181, VTRNA1-3, COPB2, MIR7-3, KLRG1, H2AC11, RNF187, TAF10, SEZ6, CNP, MIR6781, RB1, RNU6-1160P, NIPAL3, SUPT3H, LINC01132, TMEM45A, ATXN10, TUBA1C, DIAPH1-AS1, ZSCAN9, AC026191.1, LINC01716, PFKFB3,
EDEM3, MIRLET7I, SNAPC4, SEPSECS, C1orf53, RRP8, ENSG00000253390, AQP8, RNU4-18P, POLR2J2-UPK3BL1, ISG20L2, TWSG1, PQBP1, NAGK, KIFC2, GDF2, NFKB2, NRDC, ZMPSTE24, ZFP90, EEF1AKMT2, DCTD, C19orf12, SPPL2A, MEF2A,
IVNS1ABP, CFL1P1, DPM1, ZNF497, HPN, ENSG00000275515, ANP32E, SUCLA2, AC026770.1, ARHGEF11, EPM2AIP1, DR1, FBXL3, IFT70B, RASIP1, ZNF354A, ATAT1, RAD23A, ATG7, RYK, AL450468.2, ANAPC13, RHBDD3, CEBPG, ENSG00000261459,
CARD19, AC026471.5, ZC3HC1, NCAM1, AL122008.1, ENSG00000257897, TMEM198B, ZNF875, GAS1, GOLPH3, ITPRIP, ANAPC10, TMEM51-AS1, BLTP2, STAM2, P2RX4, DDX56, ZNF691-DT, EOLA2-DT, INVS, PHF5A, PMPCB, ZMIZ2, LOC105379327, SCN1B,
CHP1, H2AC16, NSUN6, RNF14, SNRPGP20, FGF18, DMGDH, CHUK, TTLL4, VTRNA1-1, CDC42EP4, COX10, CCT3, ENSG00000236519, ATRAID, GTF2IRD2, PFN1, PDCL, KANSL1, ENSG00000269646, TCF24, ZFP69B, HACD3, TCEA2, WRN,
ENSG00000266959, GBA2, MIR3143, NIFKP3, AHSA2P, C22orf23, BAG5, MRPL51, ZNF525, TKT, NME2, MYL12-AS1, CENPK, GAK, IQSEC3, ENSG00000275294, THAP1, AC006974.1, GCAT, PCED1A, PUS7, DTD1, NUP160, RFC4, SEC13,
STAU2, ST3GAL2, ZNF593, RBIS, RN7SL75P, CDK5RAP1, ZCCHC24, MAMSTR, LAIR1, MRPL20-AS1, MIRLET7IHG, ARHGAP9, DNAL4, RBBP9, MRPL11, CLCN6, ANKHD1-EIF4EBP3, PNPLA4, DHX33, SMPD1, IDH3B, DHX16, TRMT5, CCDC124, KDM5B,
RNA5SP404, RAC2, TFR2, MRPL47, SMG7, ACTL6B, AL139286.2, NCBP1, RRP9, ENSG00000188459, ZNHIT1, WDR53, KIAA0232, ARHGAP40, TUBGCP3, CYP4F3, CDCA3, PURB, ZNF638, FBXO15, BRAT1, PCGF2, MTFR2, ATXN7L3, KLHL17,
B4GALT1, AC116351.2, ENSG00000258924, ATMIN, MIF, ENSG00000224086, ZNF587, SMPD4P1, SPTBN2, PORCN, PICK1, RPL30P12, TMEM14C, MRPL12, IFRD1, ENSG00000259164, TBXAS1, PSME4, MT-TS2, SNHG20, ELAPOR2, NOSIP, CDC42BPG, PIGB, BANF1,
ENSG00000281938, THOP1, PPM1L, ACAD9, AC074050.2, MPZ, ENSG00000215146, CETN3-AS1, PCK2, TMEM25, PHETA1, MIR3124, SPIRE2, ATP5PF, ATP6V1FP1, EEF1D, SDR42E1, ENSG00000249673, ZNF16, MCM3AP-AS1, ASCC3, SNX3, CAPN14, YTHDC1, TAP1,
MYO18B, DCAF4, ALG1, ANK3, SSNA1, CREB1, VWA7, EP300, NGDN, PPT1, SMCO4, AC118658.1, LINC02098, EPAS1, GBP2, FGF22, ANAPC4, IGSF9, ZNF84, CAB39, SNAP91, FAM81A, AMN1-AS1, MOK, ENSG00000229143,
AGO1, MICA, LINC01402, AJ003147.2, PRR29-AS1, ENSG00000279227, TOM1L2, AL022157.1, ANKRD55, IER2, RAD9A, GIHCG, ZZEF1, EIF3G, GRAMD1A, MIR210, POLR2J3-UPK3BL2, GGH, ENTPD4, SP1, ENSG00000215158, CCDC162P, SMC6, IKZF2, ZMYND10,
DYNLT2B, EEF2, AGER, HDAC8, EXOG, HCG20, AC005696.1, MRPS15, MRPS24, ZNF417, MYO5C, XAB2, LENG8-AS1, RTBDN, ENSG00000125514, C12orf43, FAN1, LINC00847, PDCD11, FBXO45, DNM2, SETD4, ZNF695, SLC7A7, KANK2,
DYNC1I1, NFATC3, GON7, USP39, MIR548H3, SRP72, SNRPB2, DDX18, AC023595.1, WASHC5, RNU6-92P, AUP1, PRKRIP1, FMNL2, CYP2W1, LCA5, ATAD2B, METAP2, CHST10, LINC03234, AFF4-DT, MAD2L2, ENSG00000267191, ICAM4, ENSG00000166272,
LANCL2, HSD17B6, C5AR2, PTOV1, R3HDM2-DT, FKBP15, RAB5IF, SYPL1, TAF5L, GP1BB, CENPU, RCBTB2, ENSG00000228933, TMEM167A, M1AP, CREM, SNORD25, STK32C, MISFA, TFB2M, ENSG00000283590, AC104389.2, LINC01703, NR2C2, LOC101927143,
RNF41, RBM10, LEF1, SPTA1, HLA-DMA, FHAD1, LRRC8C, DHTKD1, BAZ2A, SHKBP1, NUB1, FAM133B, LRRC34, ZSWIM1, CDK5RAP2, WDR3, UCA1, ENSG00000272523, ZNF821, BCL6, RAB35-AS1, LOC124902337, ZNF598, SCNN1D, RNU7-55P,
AGPAT4, KCTD15, ENSG00000259867, ENSG00000270316, EDC4, DDX1, RNF123, RMND1, TDRD9, BCAM, AC233992.3, AC008753.2, ZNF672, DOHH, KAZN, ZBED8L, PEX14, KRTAP2-4, RABGEF1, RNVU1-27, ENSG00000260608, ZFC3H1, ENSG00000272556, KLK2, NUDCD3,
ATG101, ZFAND6, SNHG8, MIR191, AC008763.1, SLC26A2, VIRMA, R3HCC1L, ZKSCAN2, PRR3, MCM9, PTK2, RUFY1, ARHGAP45, AKAP13, COIL, ALKBH8, CPAP, GTF3C5, SYCN, SH2D4A, ZSCAN31, AL353708.3, CLPP, TMEM183A,
ENSG00000260156, HMGN1, IBA57, AC005154.4, PTMA, MICAL2, EIF2D, ENSG00000272438, LINC03011, ELP1, ENSG00000226419, ENSG00000272195, RNF220, JMJD8, ABCC10, EIF3H, SUPT4H1, MNAT1, TLCD3B, LOC124903670, TESK2, ENSG00000156273, MAPDA, FAM50A, LOC124905173,
RNF157, CCDC78, AC121338.2, AC012409.4, NDRG3, ENSG00000100101, PHIP, ENSG00000238123, AC010205.1, ENSG00000233509, DLEC1, ENSG00000250644, DENND5B, ANP32B, PRKD2, MIR4458HG, RRM2B, SLC25A32, TTC9B, ARHGEF7, TCP1, MCFD2, CEP95, LMBRD2, ENSG00000261575,
ZNF623, SLC71A3P, SNORD101, SDK1, VMA21, SMAP2, BARD1, PSMD12, KIAA0513, ZFP28, ARHGAP21, ENSG00000243995, RETREG1, EPCIP-AS1, PXMP4, LOC100506235, AL355303.1, CHMP3, ENSG00000215478, ST3GAL1, IBTK, ZRANB2, METTL15, DCAF1, TOP3A,
CPSF4, MAP1B, AL031665.2, HOOK2, DRAP1, GRAMD2B, HNRNPF, WDFY2, ASPSCR1, POMP, MIR130AHG, GPALPP1, DCAF13, LNCOC1, BRI3BP, LZIC, RPS19, SLX4IP, IFT122, PTPN4, SMG1P5, GBGT1, IRF2BPL, HEATR1, MICB,
BCAT2, ENSG00000226933, AC012615.5, PLEC, GMFB, MAPRE3, LOC105373440, ENSG00000272476, IFNGR1, ADGRA2, TMEM109, GPR183, AC022509.4, ENSG00000237775, ENSG00000255236, FNDC3A, AC211476.2, TH2LCRR, KIF9, RN7SL749P, PHF23, DGCR6L, BACE2, F11R, SART3,
VTI1B, TMBIM1, DTX1, SRP9, NEDD4L, VPS13B-DT, ZC3HAV1L, ENSG00000260233, API5, PSMD10, PES1, EPC1-AS1, IQGAP1, PAN2, ENSG00000279641, AC006449.6, AP5M1, RNVU1-18, ODF2, USP54, MBD5, PARP2, ETF1, IFT140, PIGG,
SLC35E2B, SPRYD4, ZNF664, UBE2K, HNRNPDL, RTL6, COA6-AS1, AC012564.1, BFAR, ZSCAN20, TUT7, XKR9, NPM3, LNP1, ENSG00000198106, TPK1, FZD9, POLA2, GNAI3, CHD3, USP20, AC243585.2, ENSG00000283138, APBB1, ZNF575,
DCAKD, CCR5AS, ENSG00000269307, TNS2-AS1, TTC14-DT, CHFR, EDC3, SNRPA1, ENSG00000140650, CIAO2A, ENSG00000256073, CAMTA2, RMDN1, DBN1, ZNF552, CSNK2A1, AGO3, PSMG3, LOC124903031, WDR59, ENSG00000262304, NDUFB2P1, KANSL1-AS1, ADD1, ABCF2,
HEY1, PRKN, CDKL1, AC016738.1, ZNF419, PYGM, ZNF589, APLF, RPL18A, LRRC58, RALGAPA1, C8orf44, AC019254.1, C1orf52, RNF103, MINDY2-DT, RSPH4A, XNDC1N, ATP5PD, ENSG00000281676, STON2, TRIM59, ATP6V1C1, ZBTB35, GLG1,
POLG-DT, ELOVL1, RNF139-DT, FBXO46, TMEM109-DT, TRGV3, ABHD14A-ACY1, DKKL1, RNF138, DHCR7, ATF7, AC015967.1, PCGF5, PLRG1, CIZ1, DNAJC4, SMIM29-AS1, CAAP1, RBM41, PDE4DIPP6, ENSG00000257808, TRAM2, LYL1, LOC100422418, ANXA3,
ARID4B, AP001062.2, DEPDC1B, ZNF823, GOLGB1, ENSG00000271220, FBXO25, ENSG00000275227, MRPL21, ENSG00000261215, HAS3, SWI5, ENSG00000196605, DSN1, IFI16, FYTTD1, H4C5, PAK1IP1, RAB3A, LOC124900433, NANS, COMMD3-BMI1, AKAIN1, EEF1AKMT1, AGFG2,
CXCL8, EXOC2, CDC25A, PYGO2, SAMD4A, GALNT10, ZNF283, H4C8, GSTA4, ATP9A, HILPDA-AS1, CREBZF, PIGX, CAMTA1, PIM1, MTTP, SPNS1, ERGIC1, ALKBH1, MIS18A, LOC100129344, AC074032.1, ENSG00000281741, ATP5F1D, AC020910.5,
ENSG00000230124, LRGUK, KBTBD6-DT, SBDS, COP1, CA13, BCL10, ZDHHC3, AC011840.3, GATM, MIR548W, COQ2, HPCAL1, KPNA6, LINC00339, RNU5F-8P, ENSG00000236153, TEPSIN, DGKA, TANGO2, IKZF3, SYCE3, CSMD3, EHD1, RAN,
AC123595.2, PIP4K2B, NUP188, LMTK2, PCSK1, ZNF440, ABCA8, DCPH1, AC068205.2, PAQR9, YIF1A, ENSG00000268133, ASAP2, TMEM267, ZNF773, ATG10, UFD1, RTL8C, MED14, STX18-AS1, NFIL3, AC005523.1, KLHDC4, LINC00680, CCDC80,
AC093916.1, SLC75A1, LDLRAP1, PCDHB1-AS1, ENSG00000260170, METTL2B, RAB4A-AS1, TNNT2, TIGD2, PHC2, CNDP2, ENSG00000158482, MMUT, ZNF451, TMEM108, PRPF4, MIDN, DGKE, LY6S-AS1, SCN8A, ZNF687, SKIC2, MAP1A, PARD6G-AS1, VHL,
NIPSNAP3A, ESYT2, CDC26, LRCH1, NRAV, PTPN12, MORN4, MEX3D, LINC01929, TRIM13, HACL2, CPAMD8, MBL1P, SEPTIN7P13, MIMS1, MAPK8, TSHZ1, DTX2, CNRIP1, FUBP3, PCIF1, DDIT4-AS1, IL34, ENSG00000254791, RAB11A,
FAM3C, ATP2B1, RNU4-2, FCHSD2, RAB2A, CARMIL2, ZNF335, COPZ1, ENSG00000254275, TMEM143, SEC23B, FCGR2A, TRIM25, ARF3, RAB6A, ZC3H7A, RNU6-1276P, CPEB2-DT, PIK3CD, DDX53, AC022916.1, AC007014.2, RNU6-1299P, SIRAL2, CLEC4OP,
DSTNP3, HNRNPUL1, TAT-AS1, ENSG00000267346, EIF2AK1, MTND6P4, GNB2, TNRC6A, ZFYVE16, ENSG00000267858, ZBTB6, ENSG00000257379, TMOD2, MIR3649, FBXO31, TMEM242, C9, INO80E, ARIH2, ENSG00000267144, HSPBP1, RRP1B, STK17B, ARSG, SLC1A6,
LOC101928893, XRCC2, UBXN7, MED26, BTF3, EIPR1, SHPRH, DVL2, DNAJC27, PIGT, ENSG00000223528, DAPK3, GORAB, PDE6B, NR4A1, MED27, SAP30L, POLD4, C2CD4C, MYL4, SNHG25, FN3K, ERI3, FBH1, NOAZFP
